Tacstd2
Mus musculus, miEAA, NPInter mature

microRNAs (14):
mmu-miR-882 mmu-miR-185-5p mmu-miR-1943-5p mmu-miR-30c-2-3p mmu-miR-1929-5p mmu-miR-146b-3p mmu-miR-1958 mmu-miR-149-5p mmu-miR-146a-5p mmu-miR-30c-1-3p mmu-miR-320-3p mmu-miR-881-3p mmu-miR-1982-3p mmu-miR-3473a
